GO term: phosphatidylglycerol transfer activity
Species: Mus musculus
Database: Gene Ontology annotations
Description: Directly binding to phosphatidylglycerol and delivering it either to an acceptor molecule or to a specific location.
Identifier: GO:0140339
Synonyms: phosphatidylglycerol carrier activity
Parent terms: is a phospholipid transfer activity
Aspect: molecular function
Evidence codes: IEA electronic annotation; ISO sequence orthology; ISS sequence or structural similarity

Genes annotated directly (2):
- Nme4 (NME/NM23 nucleoside diphosphate kinase 4): enables, ISS; ISO
- Pltp (phospholipid transfer protein): enables, IEA; ISO
